acetylserotonin O-methyltransferase activity
Gallus gallus, Gene Ontology annotations

Catalysis of the reaction: S-adenosyl-L-methionine + N-acetylserotonin = S-adenosyl-L-homocysteine + melatonin. Melatonin is also known as N-acetyl-5-methoxytryptamine.

Identifier: GO:0017096
Parent terms: is a O-methyltransferase activity; is a S-adenosylmethionine-dependent methyltransferase activity
Aspect: molecular function
Evidence codes: EXP inferred from experiment; IBA biological aspect of ancestor; IEA electronic annotation; ISS sequence or structural similarity

Genes annotated directly (1):
- ASMT (acetylserotonin O-methyltransferase): enables, EXP PMID:1372168; IEA; IBA; ISS
